Term: leukodystrophy
Species: Homo sapiens
Database: DISEASES (Jensen lab), knowledge channel; confidence from 1 to 5
Description: A cerebral degeneration characterized by dysfunction of the white matter of the brain.
Identifier: DOID:10579
Parent terms: is a cerebral degeneration
Child terms with annotated genes: adult onset demyelinating leukodystrophy (1); hypomyelinating leukodystrophy (4); leukoencephalopathy with vanishing white matter (5); megalencephalic leukoencephalopathy with subcortical cysts (2); adult-onset leukoencephalopathy with axonal spheroids and pigmented glia (1); RNASET2-deficient cystic leukoencephalopathy (1); adrenoleukodystrophy (2); CADASIL (1); Canavan disease (1); Alexander disease (1)

Genes annotated directly: confidence 4, UniProtKB-KW (35):
ACBD5 ACER3 AIMP1 AIMP2 ARSA ARSB ATP11A CLDN11 CNP DEGS1 EPRS1 FA2H FBP2 GALC HIKESHI HSPD1 HYCC1 MAL NKX6-2 PLEKHG2 POLR1A POLR1C POLR3K PSAP PYCR2
RARS1 RNF220 SLC35B2 SUMF1 TMEM106B TMEM163 TMEM63A TUBB4A UFM1 VPS11

Genes annotated directly: confidence 5, MedlinePlus (6):
ABCD1, MLC1, NOTCH3, RNASET2, CSF1R, HEPACAM

Genes annotated directly: confidence 5, MedlinePlus | confidence 4, UniProtKB-KW (12):
ASPA, EIF2B1, EIF2B2, EIF2B3, EIF2B4, EIF2B5, GFAP, GJC2, LMNB1, PLP1, POLR3A, POLR3B

Further genes annotated to more specific terms (1):
ACOX1
